Organism: Xenopus laevis
Source: Gene Ontology annotations
Aspect: biological process
Evidence codes: IEA electronic annotation

Genes annotated directly (3):
- pkp1.S (plakophilin 1 S homeolog): acts upstream of or within, IEA
- pkp1.L (plakophilin 1 L homeolog): acts upstream of or within, IEA
- abl1.S (ABL proto-oncogene 1, non-receptor tyrosine kinase S homeolog): acts upstream of or within, IEA

Further genes annotated to more specific terms (11):
agr2.L, agr2.S, ambra1.S, brd4.L, brd4.S, foxo3.L, hsph1.L, hsph1.S, klhl25.L, ndnf.L, sox12.S

GO term: positive regulation of cell adhesion
Any process that activates or increases the frequency, rate or extent of cell adhesion.
Identifier: GO:0045785
Synonyms: up regulation of cell adhesion; up-regulation of cell adhesion; upregulation of cell adhesion
Parent terms: is a regulation of cell adhesion; is a positive regulation of cellular process
Regulates: positively regulates cell adhesion
Child terms with annotated genes: positive regulation of cell-substrate adhesion (3); positive regulation of cell-cell adhesion (8)
